Organism: Homo sapiens
Source: DISEASES (Jensen lab), knowledge channel; confidence from 1 to 5

Genes annotated directly (5):
- ACTB (actin beta): confidence 2, AmyCo
- ACTG1 (actin gamma 1): confidence 2, AmyCo
- KRT1 (keratin 1): confidence 3, AmyCo
- KRT14 (keratin 14): confidence 3, AmyCo
- KRT5 (keratin 5): confidence 3, AmyCo

Term: ICD10:C844
